Natural killer cell, Undefined, Colorectal cancer liver metastasis
Homo sapiens, CellMarker 2.0

Cell Ontology: CL:0000623
Papers: Spatiotemporal Immune Landscape of Colorectal Cancer Liver Metastasis at Single-Cell Level. Cancer discovery 2021 (PMID 34417225)
Tissue: Undefined
Condition: Colorectal cancer liver metastasis

Marker genes (1):
- KLRC1 (killer cell lectin like receptor C1): experiment (PMID 34417225)
